Term: ICD10:J47
Species: Homo sapiens
Database: DISEASES (Jensen lab), knowledge channel; confidence from 1 to 5

Genes annotated directly (2):
- SAA1 (serum amyloid A1): confidence 4, AmyCo
- SAA2 (serum amyloid A2): confidence 4, AmyCo
